Organism: Homo sapiens
Source: DSigDB
Evidence: text mining of abstracts

Genes named with it (32):
- TP53 (tumor protein p53): PMID 23233294, 22056764, 23661153, 20136445, 21877710, 19994890
- SLC7A1 (solute carrier family 7 member 1): PMID 22835276, 22022172, 20719385, 23845967, 24613855, 24264056
- EPHB2 (EPH receptor B2): PMID 21229383, 23782265, 22524801, 22709785, 22766066, 20230793
- IL6 (interleukin 6): PMID 23939801, 21155568, 22117528, 23782265, 24720857, 22900548
- INS (insulin): PMID 20558145, 22155175, 23983791, 22850125, 20655900, 22117528
- TNF (tumor necrosis factor): PMID 21155568, 20010407, 23727892, 20471963, 24720857, 24684352
- LDHA (lactate dehydrogenase A): PMID 19409769, 21105911, 23142768, 22234849, 21697638
- SOD1 (superoxide dismutase 1): PMID 22022172, 23901657, 20719385, 23940092, 22082063
- XDH (xanthine dehydrogenase): PMID 20394007, 24250638, 19679420, 21394078, 23961169, 22783067
- TAOK1 (TAO kinase 1): PMID 22117528, 22552813, 22766066, 23912743, 23506745, 23475986
- CDT1 (chromatin licensing and DNA replication factor 1): PMID 22115032, 22115032, 21699081, 21699081, 23137376, 23780830
- CYP2B6 (cytochrome P450 family 2 subfamily B member 6): PMID 22822204, 20889382, 20647377, 22809492, 20816008, 23085349
- CASP3 (caspase 3): PMID 20717707, 22692793, 24526395, 23137376, 24878387, 24940817
- ISYNA1 (inositol-3-phosphate synthase 1): PMID 23727892, 20655900, 22552813, 24878387, 23841752, 24684352
- GPX1 (glutathione peroxidase 1): PMID 19409769, 23192364, 22109809, 23283742, 24682942, 22234849
- BBS9 (Bardet-Biedl syndrome 9): PMID 23713275, 21672094, 24011420, 23672035, 23780830, 24704688
- DECR1 (2,4-dienoyl-CoA reductase 1): PMID 22608516, 20734327, 21504162, 20647377, 23940092, 23085349
- ACKR5 (atypical chemokine receptor 5): PMID 23845967, 22117528, 23782265, 22552813, 22990457, 24611872
- PCNA (proliferating cell nuclear antigen): PMID 20932960, 23233294, 22056764, 21877710, 23172681
- ROS1 (ROS proto-oncogene 1, receptor tyrosine kinase): PMID 21314155, 24526395, 24561720, 20816008, 23940092, 22709785
- MMP9 (matrix metallopeptidase 9): PMID 24795889, 24842554, 23300530, 23172681, 23475986
- PPARG (peroxisome proliferator activated receptor gamma): PMID 24795889, 20363289, 20222152, 23172681, 20811644
- ESR1 (estrogen receptor 1): PMID 24586459, 24859648, 21377852, 22692793, 19733663, 21964193
- TYRP1 (tyrosinase related protein 1): PMID 24741397, 22692793, 24116661, 23190005, 24006495
- BCL2 (BCL2 apoptosis regulator): PMID 20717707, 20471963, 24940817, 23661153, 23172681, 19994890
- CYP2C8 (cytochrome P450 family 2 subfamily C member 8): PMID 22935222, 22935222, 22933043, 24479689, 24264056
- CYGB (cytoglobin): PMID 22608516, 23523793, 24752627, 22935222, 20889382, 24479689
- MTOR (mechanistic target of rapamycin kinase): PMID 22251245, 20953157, 22634843, 21848067, 25045696
- RNASEH2A (ribonuclease H2 subunit A): PMID 23333096, 24895737, 24895737, 22766066, 22766066
- HMOX1 (heme oxygenase 1): PMID 24323485, 24561720, 22709785, 22709785, 24684352
- TYR (tyrosinase): PMID 20857432, 20587349, 21779564, 22266363, 21394078, 23956669
- CBL (Cbl proto-oncogene): PMID 21354229, 20567977, 21494673, 21314155, 22056764, 22945467

Compound: naringenin
